Organism: Mus musculus
Source: Enrichr library KOMP2 Mouse Phenotypes 2022
Set type: genes associated with a phenotype
Resource: https://www.mousephenotype.org/

Genes (73):
- Junb (jun B proto-oncogene, AP-1 transcription factor subunit)
- Sox4 (SRY (sex determining region Y)-box 4)
- Psmg1 (proteasome (prosome, macropain) assembly chaperone 1)
- Bmp4 (bone morphogenetic protein 4)
- Rgl1 (ral guanine nucleotide dissociation stimulator,-like 1)
- Afdn (afadin, adherens junction formation factor)
- Pole2 (polymerase (DNA directed), epsilon 2 (p59 subunit))
- Zmym2 (zinc finger, MYM-type 2)
- Pcgf1 (polycomb group ring finger 1)
- Ubc (ubiquitin C)
- Ranbp1 (RAN binding protein 1)
- Pcsk5 (proprotein convertase subtilisin/kexin type 5)
- Dhx29 (DExH-box helicase 29)
- Slc25a1 (solute carrier family 25 (mitochondrial carrier, citrate transporter), member 1)
- Chchd1 (coiled-coil-helix-coiled-coil-helix domain containing 1)
- Scrib (scribbled planar cell polarity)
- Pcnp (PEST proteolytic signal containing nuclear protein)
- Grhl2 (grainyhead like transcription factor 2)
- Rad9a (RAD9 checkpoint clamp component A)
- Dsp (desmoplakin)
- Pibf1 (progesterone immunomodulatory binding factor 1)
- Nsmce2 (NSE2/MMS21 homolog, SMC5-SMC6 complex SUMO ligase)
- Brap (BRCA1 associated protein)
- Hibch (3-hydroxyisobutyryl-Coenzyme A hydrolase)
- Cdk8 (cyclin dependent kinase 8)
- Utp4 (UTP4 small subunit processome component)
- Fhod3 (formin homology 2 domain containing 3)
- Ipo9 (importin 9)
- Pigq (phosphatidylinositol glycan anchor biosynthesis, class Q)
- Sufu (SUFU negative regulator of hedgehog signaling)
- Fadd (Fas associated via death domain)
- Opa1 (OPA1, mitochondrial dynamin like GTPase)
- Alg10 (ALG10 alpha-1,2-glucosyltransferase)
- Ambra1 (autophagy/beclin 1 regulator 1)
- Slc39a4 (solute carrier family 39 (zinc transporter), member 4)
- Anapc15 (anaphase promoting complex C subunit 15)
- Bbox1 (gamma-butyrobetaine hydroxylase 1)
- Ankmy2 (ankyrin repeat and MYND domain containing 2)
- Slc35b4 (solute carrier family 35, member B4)
- Tmem132a (transmembrane protein 132A)
- Greb1l (growth regulation by estrogen in breast cancer-like)
- Slc30a9 (solute carrier family 30 (zinc transporter), member 9)
- Cgn (cingulin)
- Pkmyt1 (protein kinase, membrane associated tyrosine/threonine 1)
- Nufip2 (nuclear FMR1 interacting protein 2)
- Got2 (glutamatic-oxaloacetic transaminase 2, mitochondrial)
- Tbx20 (T-box 20)
- Csk (c-src tyrosine kinase)
- Dennd1a (DENN domain containing 1A)
- Pygo2 (pygopus 2)
- Prrc2c (proline-rich coiled-coil 2C)
- Laptm4b (lysosomal-associated protein transmembrane 4B)
- Atp1b3 (ATPase, Na+/K+ transporting, beta 3 polypeptide)
- Nr6a1 (nuclear receptor subfamily 6, group A, member 1)
- Krit1 (KRIT1, ankyrin repeat containing)
- Ints10 (integrator complex subunit 10)
- Glmn (glomulin, FKBP associated protein)
- Inpp5e (inositol polyphosphate-5-phosphatase E)
- Uggt1 (UDP-glucose glycoprotein glucosyltransferase 1)
- Ift43 (intraflagellar transport 43)
- Egr1 (early growth response 1)
- Snx3 (sorting nexin 3)
- Ift172 (intraflagellar transport 172)
- Taf12 (TATA-box binding protein associated factor 12)
- Adar (adenosine deaminase, RNA-specific)
- Cecr2 (CECR2, histone acetyl-lysine reader)
- Asf1a (anti-silencing function 1A histone chaperone)
- Nog (noggin)
- Arpc1a (actin related protein 2/3 complex, subunit 1A)
- Mdh2 (malate dehydrogenase 2, NAD (mitochondrial))
- Cox18 (cytochrome c oxidase assembly protein 18)
- Faf2 (Fas associated factor family member 2)
- Sfmbt2 (Scm-like with four mbt domains 2)

Gene list: Abnormal Neural Tube Closure (MP:0003720)
